Organism: Homo sapiens
Source: ChEA3 tissue library, brain
Content: genes co-expressed with the factor in samples of this tissue

Co-expressed genes (300):
RPL28, MIF, RPL35, RPS15, PPDPF, RPL36, RPL32, MZT2B, OAZ1, SLC25A6, AC010970.2, RPL24, RPL22, RPL11, TRIR, RPS13, RPS21, NME2, CFL1, RPLP2, RPL18, SERF2, CTB-63M22.1, FAU, RPL13,
PTMS, RPL27, RPS17, RPS2, ELOB, AC090498.1, RPS16, TTYH1, ATP5ME, PCBP2, RPL10A, HINT1, GADD45GIP1, NACA, RPS12, MCRIP1, RPS23, AC006386.1, AC012005.1, RPL13A, RPS26, FAM110A, RPL36AL, UBA52, RPL7A,
RP11-621K7.1, COX7C, RPL37, RPL38, METRN, RP11-36C20.1, HNRNPM, RPL12, NOP53, RP11-290O12.1, RP11-314A20.1, RP11-452G18.2, UQCRH, TMA7, ANP32B, H1-10, RPL35A, ATP5MG, ATP5MF, ATP6V0C, AURKAIP1, RPL17, AC018738.2, AF146191.1, RPL6,
RP11-864N7.2, RPL31, RPS28, EIF3K, UBE2I, ZNF428, COX5A, RPS8, BTF3, RPS9, RARRES2P4, EDF1, UBL5, CHCHD1, ZNF90, RPL17-C18orf32, RPL19, GPX1, RPS10, MRPL41, YBX1, RPL26, RPL14, AC016739.2, RPL10,
DAQB-143M3.10, COX4I1, RPL8, RPL3P4, RP11-646I19.1, EIF1, JTB, RPSA, RPS28P7, MIDN, TKT, MARCKSL1, RALY, ATP5F1E, FBL, NPC2, P2RY11, UQCR11, RPS7, GNB2, ATP5MC3, NME4, GNAI2, RPS18, RPL37A,
PCBP1, RPS29, RPL30, EMC6, TIMM8B, RPS5, PDCD5, HES4, CCDC85B, RPL23, RANBP1, SRM, RPS4X, PABPC1, RPL36A, NAA38, RPS24, SOD1, MRPL34, IFITM3, GYPC, ATP5F1AP2, RPS19, NDUFS6, RP11-665E10.3,
TAF10, RAC1, NDUFAF8, SRSF9, DCXR, GCC1, GUCA2B, POLR2L, MARK2P5, NENF, NACA4P, TOMM7, RP11-478H13.4, RP5-905H7.4, CTD-3073N11.5, CYC1, RPS25, RPL9P15, NPRL3, RPS12P5, RPL5P3, WIZ, OR6C3, RP11-567B20.1, APOOP3,
LIPH, MTCO1P39, RP11-217F16.1, CYP4F36P, PHB2, PABPN1, AC004062.2, RP11-666O2.1, BORCS8P1, MED15P4, RP11-182J1.11, LRRC75A, FTH1P27, MRPS36P5, RP11-101P17.14, RP11-529J17.5, AC006987.5, RPL23A, OR7E159P, SLC25A1P4, CRIP1P2, CYP46A4P, MEMO1P5, MTCO2P24, PIP4P1,
RP11-149P14.1, RP11-307N16.7, ENPP7P13, RP11-747E23.1, RPL12P46, AC114755.2, CH17-184J24.2, MLLT1, CYCSP53, RPS27, RPL27A, RP3-406C18.2, AC112220.2, RP11-393K12.4, RP11-419C5.3, RP11-989E6.1, RP11-226F19.1, NDUFB7, AC024082.4, RP11-787D11.1, DNM1P17, TRAV38-1, RP11-2P2.1, RPS20, TRAJ43,
CTD-2248H3.1, ARL2BPP1, RPLP0P2, TRAV15, AP000351.4, AC011233.2, AC010184.1, KRTAP5-14P, RP1-302D9.5, MRPS17P3, RP11-447E20.1, CCND3P2, AC009237.13, RP11-110F24.1, PGBD4P5, RP11-153F5.2, FAM90A18, FAM90A19, RP11-77P16.3, RP1-127L4.10, DNM1P49, RP11-576N17.6, AC087651.2, UBE2DNL, RP5-824H1.1,
ELOCP15, ELOCP8, YWHAEP2, DNAAF11P1, FAM8A5P, RPS29P25, RP11-272J7.6, USP9YP15, RP5-862K6.4, GU182343.7, KRTAP4-3, AC074033.1, ART2BP, CH17-60O17.1, RP11-677O4.5, UGT1A13P, MTND3P3, RP11-1437A8.7, RP11-23E10.7, IGLV3-16, RP11-349G13.2, RP11-345P4.11, RP11-557C9.3, CYP2C59P, AL591704.9,
RP11-618I10.3, RP11-569H17.1, LARP1BP3, AC007967.4, TRBJ1-5, RP11-407N17.2, RP11-296I10.5, RP11-646E18.3, RP11-51I5.1, RP5-964H19.4, AL355480.2, COMP, PRPF19, HPRT1P3, SNRPCP18, RP11-397D21.1, AC005794.1, IGHVIII-5-1, AP000358.5, CHEK2P5, RP11-736G13.2, RP11-234N17.1, MRPS35P2, ELOCP30, TUBBP11

Transcription factor: ZNF580 (zinc finger protein 580)
